# TG(24:1(15Z)/20:2n6/22:4(7Z,10Z,13Z,16Z))

Organism: Homo sapiens
Source: Harmonizome dataset HMDB Metabolites of Enzymes
Set type: metabolite
Association: protein-metabolite associations by manual literature curation
Measurement: association by literature curation

Genes (34):
- APOA1 (apolipoprotein A1)
- APOA4 (apolipoprotein A4)
- APOA5 (apolipoprotein A5)
- APOB (apolipoprotein B)
- APOC3 (apolipoprotein C3)
- APOE (apolipoprotein E)
- CD36 (CD36 molecule (CD36 blood group))
- CEL (carboxyl ester lipase)
- CES1 (carboxylesterase 1)
- CETP (cholesteryl ester transfer protein)
- CPT1A (carnitine palmitoyltransferase 1A)
- CPT1B (carnitine palmitoyltransferase 1B)
- CPT2 (carnitine palmitoyltransferase 2)
- DGAT1 (diacylglycerol O-acyltransferase 1)
- DGAT2 (diacylglycerol O-acyltransferase 2)
- LIPA (lipase A, lysosomal acid type)
- LIPC (lipase C, hepatic type)
- LIPE (lipase E, hormone sensitive type)
- LIPF (lipase F, gastric type)
- LIPG (lipase G, endothelial type)
- LPL (lipoprotein lipase)
- MGLL (monoglyceride lipase)
- MOGAT1 (monoacylglycerol O-acyltransferase 1)
- MOGAT2 (monoacylglycerol O-acyltransferase 2)
- MOGAT3 (monoacylglycerol O-acyltransferase 3)
- MTTP (microsomal triglyceride transfer protein)
- P4HB (prolyl 4-hydroxylase subunit beta)
- PLB1 (phospholipase B1)
- PNLIP (pancreatic lipase)
- PNLIPRP1 (pancreatic lipase related protein 1)
- PNLIPRP2 (pancreatic lipase related protein 2 (gene/pseudogene))
- PNPLA3 (patatin like domain 3, 1-acylglycerol-3-phosphate O-acyltransferase)
- PNPLA4 (patatin like domain 4, phospholipase and triacylglycerol lipase)
- SLC27A1 (solute carrier family 27 member 1)

Link: http://www.hmdb.ca/metabolites/HMDB52196
